Organism: Homo sapiens
Source: Enrichr library huMAP
Set type: proteins that physically interact with the named protein or belong to its complex
Resource: http://proteincomplexes.org/

Genes (9):
- PRPF31 (pre-mRNA processing factor 31)
- PRPF40A (pre-mRNA processing factor 40A)
- HNRNPM (heterogeneous nuclear ribonucleoprotein M)
- SART1 (spliceosome associated factor 1, recruiter of U4/U6.U5 tri-snRNP)
- USP39 (ubiquitin specific peptidase 39)
- SNRPB2 (small nuclear ribonucleoprotein polypeptide B2)
- PRPF8 (pre-mRNA processing factor 8)
- PRPF6 (pre-mRNA processing factor 6)
- SF3A3 (splicing factor 3a subunit 3)

Gene list: DDX23
